gliogenesis (GO:0042063)
Drosophila melanogaster, FlyEnrichr library GO Biological Process GeneRIF Predicted zscore

Set type: genes predicted for the term from their co-expression with genes already linked to it

Genes (53):
- bves (bves)
- S6kII (Ribosomal protein S6 kinase II)
- chn (charlatan)
- wdb (widerborst)
- eIF4EHP (eukaryotic translation initiation factor 4E homologous protein)
- Ten-a (Tenascin accessory)
- Sema1a (Semaphorin 1a)
- TBPH (TAR DNA-binding protein-43 homolog)
- ewg (erect wing)
- RabX4 (RabX4)
- Rbfox1 (RNA-binding Fox protein 1)
- PDZ-GEF (PDZ domain-containing guanine nucleotide exchange factor)
- emc (extra macrochaetae)
- Cap-H2 (Chromosome associated protein H2)
- jing (jing)
- dlg1 (discs large 1)
- tow (target of wingless)
- comm (commissureless)
- Psi (P-element somatic inhibitor)
- kn (knot)
- brat (brain tumor)
- Trf2 (TATA box binding protein-related factor 2)
- Wnt5 (Wnt oncogene analog 5)
- Met (Methoprene-tolerant)
- nmo (nemo)
- Galphao (G protein alpha subunit o)
- tara (taranis)
- Fak (Focal adhesion kinase)
- seq (sequoia)
- Eip75B (Ecdysone-induced protein 75B)
- chinmo (Chronologically inappropriate morphogenesis)
- Mkp3 (Mitogen-activated protein kinase phosphatase 3)
- 2mit (2mit)
- trn (tartan)
- Mkk4 (MAP kinase kinase 4)
- grim (grim)
- toy (twin of eyeless)
- Lar (Leukocyte-antigen-related-like)
- pum (pumilio)
- EcR (Ecdysone receptor)
- Toll-6 (Toll-6)
- spen (split ends)
- PlexB (Plexin B)
- Deaf1 (Deformed epidermal autoregulatory factor-1)
- Sxl (Sex lethal)
- fs(1)h (female sterile (1) homeotic)
- elav (embryonic lethal abnormal vision)
- DCP2 (Decapping protein 2)
- Unr (Upstream of N-ras)
- S (Star)
- sd (scalloped)
- Crtc (CREB-regulated transcription coactivator)
- AGO1 (Argonaute-1)
